PMC7852222-13059 2021 2264 MOESM2 ESM.xlsx-GW INDRA Qki-Hgnc Symbol MASTL
Homo sapiens, Enrichr library Rummagene kinases

Study: PMC7852222
Set type: gene sets mined from supplementary tables of open-access papers
Resource: https://rummagene.com/

Genes (1734):
DKK3 LLGL1 FAM234A GPR88 APOLD1 PEA15 HSPA5 ANLN APLN CYFIP1 YPEL2 GRB14 PTPN18 YAP1 DEPDC1B GAB1 SOX8 ARSB MOSPD2 SLC2A4 SP8 GNA13 TEP1 DNAH5 DCLK2
IGFBPL1 TSPAN15 CEMIP DNAAF9 PTGS1 GLDC COL19A1 HAUS4 CDC42SE1 BCAN TEDC1 SMPD2 DRAM2 IFITM3 IL6R NRXN1 CDCA7L OMG NR2E1 CILK1 HGF CTSF SSR3 HSD17B4 MT2A
OPLAH ELOVL1 MR1 FNTB SCNN1A COMMD6 HSPA8 PLCB3 ATG4A HMGN1 GPM6B SPRY4 SESN1 NUMA1 CST3 CASKIN2 MFRP ARHGEF19 NID2 SGCE STX2 ACAD11 FABP5P3 ZNF276 PIM3
GJB1 TMBIM1 UACA EFNB3 OGN FGFR3 ALPL LYN HBB CCP110 DDAH2 PPP2R3A HACL1 IL1RAP SLC35D1 IFI30 PIK3R6 RAB21 GOLM1 PIMREG PSD2 USP54 DPY19L3 DECR2 GRIN2C
BCAS1 SNX5 RNF180 COL6A2 KIF18B MAP4K4 CARD19 CNKSR3 JOSD2 BTBD17 UST DDR2 MAGT1 TBC1D12 PRIM1 VCAM1 GSPT1 SHISA4 PDLIM2 PLA2G5 BDNF NUDT12 AK4 MRC1 ENGASE
TPPP EHD1 MITF DCHS1 SLC1A2 TRIM59 PAPSS1 TMEM229A ERBIN DNAJC3 LRRK1 EGFL6 SRL NCF1B S1PR3 ABHD17B DUSP8 LEPR OTOF SLAIN1 FADS1 SIGLEC6 JAM2 ALDH2 ETFRF1
CLIC1 WSCD1 SH3RF2 SIRT2 EMP1 DENND2A NEK3 RXFP2 ACKR3 FAM227B MTHFD1 PTPN6 DAZ1 IGSF9B TRIP10 GAMT CLPTM1 FAM107B LOXL2 ARFIP1 PIERCE2 TNR IGFBP3 HIBADH BGN
RHOA C1QC AKIRIN1 AMPD2 IQGAP1 CTNNA1 PER3 NDRG2 DAZAP2 SEMA6A PPP4R4 SEMA4D SOX10 SCD SC5D SRPK3 ANO1 PTK7 DDAH1 CCND1 PTGR2 EDN3 COL18A1 TFEB VWF
CDCA3 PHGDH KIFC1 ALDH3A2 MYO16 ADM AKT2 NPAS1 A2M ACOT11 IGF2BP2 FMN1 NIPA1 EEF2K GRM2 SYCP3 TMEM9B APOBEC1 ATP6V0A2 IL4R RSBN1L SGO2 TMED5 PARP9 MYH11
NES POLE PTPDC1 ELOVL5 LRIG1 DOCK10 ABCD4 ARHGAP11A FADS2 SNX18 GATM APOBEC3G DHRS4L1 TMOD3 IL17RD EGLN3 NACC2 FRMD8P1 BNIP5 PPP1R14A VAV1 PPP1R3C EPB41L4A FCGR2A MT1X
PIGA LTC4S NR4A2 TK1 CTDSP2 SH3GL3 SLC29A3 HSPB3 ISLR GLTP SH3GLB1 HPGD THRSP GALNT6 TMEM47 STARD8 BCAR1 PTN DENND10P1 NREP TTYH3 COL15A1 GDPD2 STAT3 AK4P3
MYH7 TSPAN12 MYO1D CASP9 INAVA HPSE STMN1 GSN GABBR1 ITM2C BHLHE40 TMEM170A PDE5A HMGCLL1 ACAA2 TMPO CDK6 MFAP3L CKAP2L THBS2 PCDH9 ITGA7 NOL4L AGTRAP CCDC47
ITIH5 TNFAIP6 ELK3 VASH2 TYMS CCR5 MAP6D1 WASHC2A ETV4 CDV3 SUCLG2 WIPF1 VAMP2 ERBB2 NUDCD2 LRRC10B TSPAN2 AFF1 MYCL NRAS ARL5A RHOG CRIP2 TM7SF2 COL4A5
LFNG PARVA RAB33B USP8 TBC1D4 MXRA8 AP3M1 ZNF286A ATF5 RACGAP1 EVA1A AGPAT4 AJUBA NAB1 KIAA0040 CAV1 SCPEP1 SHC4 ME1 IDH1 PHLPP1 LRP4 AGO3 HMGN2 H1-0
TMEM222 ADGRE2 GNPTAB NARF STAT5A NEU4 FZD2 ABHD5 PKD2 RAB10 CYP26B1 EFCAB14 ALDH1A3 TCF3 ABLIM1 HADH MOB1A HOPX COPZ2 ID3 CD300A SPAG9 AURKB STRN GLUD2
LDLRAP1 RNF43 COL5A3 CDC42EP2 MIF4GD ARHGEF10 IL11RA HSPB6 SLC25A45 RTKN2 PPP1R1B ARPC1B OMP TNFAIP8 FOXC1 CRYBG1 GDF10 ZNF664 SAMD4B ZCCHC24 ADD3 IER2 KNTC1 WASHC2C GAS2L3
RALGDS COL1A2 PFKFB3 GSAP CFAP100 CAPN6 AXIN2 STON2 ITIH3 COL27A1 PLEKHH1 SGK2 MAL FDFT1 CD33 SERPINE2 TANK ARHGAP29 RNF122 CYTH3 PLXNB3 ZNF703 DGKB DLX2 METRN
TAF9B TSPAN7 COL4A4 GPR137C TWF1 CYP1B1 ARX HAUS2 GNG7 VIT TRPM3 ADGRG1 EPB41L5 SCARB2 BAALC KLHL25 TFCP2L1 UBE2C SBDS AIFM3 TPRKB CMTM6 MYL4 NKX6-2 PACS2
GNG12 ENTPD1 P4HA3 SPTLC2 CYBA FERMT2 NDE1 RHOQ SPECC1 PROCA1 BPNT1 ACSL6 C4A TIPE2 KIRREL2 NAAA CCER2 STRAP ARHGEF6 LAMA4 MYO10 NADK2 ANXA4 LAMA1 ALS2CL
KIAA1958 GOLIM4 POLA2 CA12 ADO GRAMD4 SEC14L5 ITPR3 PLEKHB1 MCM5 LEPROT USH1G COL6A3 SUN2 OTX1 CCDC34 GOLGA7 ISCA2 MFGE8 PICALM DHRS4L2 STEAP3 PLXNB2 PYCARD PLAAT3
EMP2 NXPE4 UBL3 LMNB1 HUNK BDH2 RPP25 FOSL2 CORT CRY1 UGT8 KIAA0930 RNF144B LDHA THSD4 PDE6D COL4A2 SPOCK3 RAI2 ZDHHC9 INSC RAC2 SQLE PROSER2 ASL
NPC1 ZFP14 IL18 MRC2 DNAJC24 RECK JAM3 NPNT FCGR2C PAK3 RCN2 DISP3 TRPM4 VHL EPB41L2 ARHGAP45 PLAT MCAM SNAP23 ALDH5A1 ATP13A4 DUSP15 PDLIM3 TBCCD1 HADHB
ADORA2A FRZB SPCS2 CYP39A1 SOX9 DAG1 NCAPD2 FAABTP MYORG SLC1A5 PLEKHO1 SYDE1 TNS3 SOX3 SIX5 COL11A2 LPIN1 CCND2 ANK3 CP PLXNB1 CASP7 MICAL1 DYNLT3 KLHL2
GM2A PLK3 NFE2L2 MOBP ZGRF1 SLC13A5 ROR1 C3AR1 MDK PLCG2 PGM2 SMO SGCB TNFSF12 IGSF1 FKBP15 ARB2A ARSG RNGTT MTMR10 TMEM176A TBXAS1 SCARA3 CLIC4 ADAMTS9
SPTLC1 TNFRSF1B STAM ADCYAP1R1 PALS1 OAT KNDC1 LRRC57 LRP5 CDHR1 IGFBP4 DUSP5 TOB2 ZNF217 NATD1 FRMD7 KREMEN1 RGS5 RIN3 GPC5 HMMR PSAT1 ADGRE1 EMC7 ANKRD13A
NPTXR IRAK2 MYCLP1 PERM1 ELOVL2 BPGM GRN MBP ASPG TMEM165 ATP10B ALDH1A1 APOBEC3F NBL1 TGFA PCBP3 HIPK2 INPPL1 HIC1 ITM2A REEP3 NPC2 ST18 CD1D APOBEC3B
KCP CMTM5 MATN4 HIP1R SMAD7 PPP2R1B TUBB4A CDR2 ACOT1 DTX3L CDT1 KLF15 PRDM1 FOLH1B EEIG1 DYNC1I1 PNRC2 VRK2 DOCK2 COLEC12 PEAK1 GPAM ABCB10 MGLL MFSD2A
WIPI1 PTPN13 ID1 TMED7 PDGFRL CACNG5 NADK AKAP7 SREBF1 SOD2 ERBB3 HACD3 NFATC1 ENOPH1 FAM151A LTBR VIM MIP SHISAL1 MCM7 HDHD2 SEMA6C ZIC1 PLOD3 HUS1
SBF1 HSD11B1 HHIP KIF1C PRKN PLK5 SLC12A9 PHACTR3 GSTM3 NDRG1 SLC14A1 CARD9 ALX4 ITGB5 NR4A3 ANTXR1 GSTZ1 PLCB4 SHISA3 STAB1 MAFB PCOLCE P2RY13 TMEM123 ANGPTL4
PROS1 EOMES CERS2 ZNF641 FGFR1 CYBRD1 MKI67 FOLH1 AMT GLI1 FRMD8 P2RY6 TST ST7L KIRREL1 MTMR11 SLC9D1 ACADM LAMB1 TPM4 ACSL3 HS3ST3B1 CLDN10 CCNYL2 LGR6
SCRG1 STAT6 THAP2 CLU PGGHG TMED7-TICAM2 NFAM1 SCARB1 SLC6A11 NRROS SLC43A2 ENPP4 TAP2 GABRA2 SH3PXD2B HBEGF SLC12A7 SPRY1 ZDHHC14 SLC45A3 FBXO7 ZNF449 C4B_2 HEYL ABCA9
SEMA4B TOP2A TMC4 CCNYL3 RASGEF1B FMO5 CYB5D2 MYOM3 GREB1 PRR5 RBM43 LGI4 CHMP1B TPX2 PLEKHO2 C1R PPFIBP1 POLR3B CDK5RAP2 DOCK1 SNX27 PEX2 B3GALT5 SYPL1 TNFRSF21
ST6GALNAC3 FABP5 PARVB RARB CSF1R FRK PPARGC1A C1QA POSTN AMPD3 KIF19 CYP20A1 HAPLN2 RLBP1 LRRTM3 DAZ3 NFIX SLC22A8 IRF8 TMCC1 SEMA6D SNN SPAG1 RNF13 LIN7A
TECTA TYROBP FZD7 TRUB1 CD9 MEOX1 GCNT4 PHYHIPL ENPP6 TMEM63A PLCD1 PSMB8 ANKIB1 NOD1 DAZ4 ONECUT2 KCNE5 MAP7 SMIM3 EPYC GLUD1 CADM1 CTSZ IFITM2 ITGB8
ELFN2 LRP2BP ZFYVE21 RAP1A FGD2 ZNF385A SERPINF1 SMIM15 TMCC3 ABCA2 KIF5B SVIL GABRG1 FZD1 CCDC190 GALNT13 MEGF6 CDCA7 CPM SH2D3C SLC7A2 DAZL PKM UHRF1 SLC19A1
CDH19 TPP1 CENPE JPT2 PLP1 PLEK HIBCH HES5 SLITRK2 HADHA TRIP6 NXPE3 SELENOF CDO1 TMEM117 QKI CENPA FERMT3 EIF4EBP1 COL3A1 ENTPD5 NDP ABCD3 TMEM144 MOG
ASRGL1 MAPRE1 RGCC TMEM97 FAM43A SPTSSA VAV2 NHSL1 ADGRG6 NKAIN4 DENND5A CCDC80 TPRN CRYBB1 ATP1A2 NPR1 LYL1 MANEA POU3F2 IDH2 GAREM2 AQP4 RAC1 HTRA3 PHLDB1
ARHGAP23 AGPAT3 LGR5 SST BCL6B CPED1 PCLAF EMC3 PODXL RAB5A HSD17B12 LASP1 CSRP1 TMEM108 SULF2 CTSK MMD2 DOC2B ANGPT1 NFKBIB ABTB2 ACTA2 AASS SYDE2 MAP3K1
TRIP4 LRRN1 ACOX1 CADM4 LDHB TNFRSF1A UBE2H DBNDD2 LSS AQP1 GPLD1 S100A13 MLC1 ETV5 CYP2J2 VASH1 CD47 FUBP3 EBI3 VAMP8 NCAPH ITGA8 BID TLCD3A ADORA2B
TFPI ECI1 TALDO1 CFAP418 NEBL TFDP2 ELP4 ADI1 ZNF488 MS4A15 SMYD1 C4B BTG1 TRIL SMAD5 MGP GPR37 HEPACAM TUBB6 BLOC1S1 PC MMGT1 ALCAM SMAD9 SGPL1
CAPN2 IL33 CROT MTCL2 STMN4 PARP3 GOLM2 SLC35A2 NOTCH2 PLA2G4A ITPKB PREX2 NRIP3 LIMA1 MYPN FREM1 RAPGEF6 MDFIC EPAS1 KIF20B VPS37A CBFA2T3 PRXL2A ALDH1L1 PON2
ECT2 AXL TGFB3 COL7A1 JUN DEGS1 TBC1D19 PRKD3 ANO4 ANKRD40 GSTM5 ABCG1 TNFSF12-TNFSF13 FAM228B CHPT1 TTPA KIAA1549 HFE OPALIN SLC7A5 PANK3 IFI35 KLHL4 RGS20 GBP4
PDGFRA GRHPR GPR62 PRADC1 MYO6 STXBP3 KTN1 RHOBTB3 DESI1 PELI1 DCX TLR4 FAM222A CANX HSPA2 COL20A1 TRAF4 FCGRT KCNK6 NOTCH3 ABCE1 PACRG CRYAB PLA2G3 GTSE1
ADHFE1 SLC22A5 KCNC1 LMF1 CHST3 PON3 RPL39 ASAP3 SDSL RHEBL1 CYP51A1 MINAR1 CEP164 TMC7 WNT7B FBN2 TAF13 FKBP9 FABP7 NXT2 SVIP TMEM278 PCIF1 TSSC4 ENC1
GJB2 APLP1 PALD1 SEMA5A ZDHHC15 CDC25B IFT46 PDE3A CNP CELSR1 ACSL5 TMTC2 TTC28 LRRC42 GPNMB MEF2C FOXM1 SNX1 TNFRSF19 CTSC KCNJ2 ATF7IP DENND11 PIGQ NMB
ASPM CA8 SLC35B2 GSTT1 GJC2 RAP2C SGK1 UBA3 EMP3 APOBEC3H NKD2 ERMP1 LAMC1 SLC13A3 SOX1 DUSP19 VEZF1 HOOK3 GSTT2B ALDH6A1 MEIS1 PNP GJA1 PTPN21 MELK
GIPR RFX4 COL28A1 TMBIM6 RNASET2 CLASP2 SNX15 FCER1G PRKD1 TGFBR2 ATP8A1 FMNL2 CTPS1 TXNIP TCF7L1 VCAN MKX GGTA1 INSIG1 RAB5C ELOVL6 NIPAL4 MYH14 ZNF286B LTBP3
LRRC2 ACADL PLEKHG3 LUM ME2 RTKN LDAF1 COL9A3 TGM2 EFHD1 PADI2 SALL3 SLC25A1 DENND10 MSRB1 KRTAP11-1 HMGCS1 FMNL3 COL4A1 NTN4 COL4A6 RBM3 WNT5A FRMD4A FBLN2
LHX2 BOC CPLX1 PPP1R3D RRAGD RNF150 DDR1 BCO2 SYK PALLD ACOT2 LIX1 SPC25 EPHB1 LIMS2 PAPSS2 FKBP10 ADAM9 CDK18 COL23A1 NKAIN2 SHISA9 MCUR1 PLP2 TULP3
KAZN ADK CCDC9 PERP NECAP2 NCF1 GYPC TBX21 PHKG1 CCNA2 MAN1A1 SLC6A8 SCG3 TMEM59 CAV2 GPR155 PTPRZ1 CLDN11 TMEM141 CLDND1 PCYT1A ELOVL7 SALL1 FCGR2B CHN2
FILIP1L CCNYL1 PDYN PLD1 SMOX SH3BP4 UNC5B SLC12A2 CIRBP GRID2 RASSF4 SLC6A13 HPS5 H3C13 KIF22 GBP7 PROM1 KANK1 TSPAN6 SPI1 IDE CARMIL1 SEMA5B CNN2 LDAH
GMFB CD81 SREBF2 NHERF1 SLC37A2 SLC39A1 LCORL ETNK2 SYT11 DARS1 RAB33A H3C15 FAM13C CCDC88C DLX1 TPMT DIP2A SMCO3 PTPRD SLC7A11 DNM2 SLC22A23 PRDX6 MAF PRKAB1
TGFBI LUZP2 CARNS1 PKNOX1 CSF1 USP43 HEATR5A ADCY5 CNN3 DMPK SLC6A1 OTUD7B PUS7 UNC119B GPI ADAM17 NDNF VEGFA TH HSDL2 GRAMD2B CDK1 RAP2A AKNA S100A16
TESC GALC RIDA DDO ACSS2 KCTD4 CDH20 LAP3 IPMK STK17B SLC25A34 DAZ2 MLF2 MPZL1 PBXIP1 ATG3 CEBPD RAB37 TNC TMEM33 SLC39A12 TMEM132C ERMN FJX1 IVD
ABRACL RNF182 AKR1B15 ESPL1 SMARCA5 MICOS10-NBL1 ABAT ITPR2 SECISBP2L NOTCH1 LPAR4 SPRED1 PGM1 GPR34 LPAR1 EXOC3L4 CHMP5 CFAP20 STARD4 PDIA6 CIP2A PLCL1 GPRC5B C1QL1 ABHD3
KLHL5 MYH1 GFAP TRPS1 CPNE8 MXI1 FAM111A RFX3 RAB3IL1 BUB1B DERA DBT APOBEC3D GGH SNX30 RDX EFEMP2 S1PR5 KDELR3 SEC14L2 FNTA UBQLN1 GYG1 SERPIND1 ZEB1
NF1 SLC16A3 VCL TLR7 CD68 TAGLN2 SAR1B CHADL PLEKHH3 TAC3 SYF2 TMEFF2 COTL1 ACSL1 PLLP S100B LAMC2 LGI3 SFXN1 ENPP1 ANPEP SARAF METTL9 COL9A1 CSDC2
CPOX NCKAP1L GPT HCLS1 RAD54B TGM4 IRF6 E2F5 IRF2BP2 TRIM62 CEMIP2 MROH1 SNAPC1 KIF14 TREM2 CXCR4 ADAMTS4 PEX5L PRR5L SLC1A4 FYB1 ENO1 TRIB1 GSTT2 SHISA8
DHRS4 MYRF MICALL1 SPART CLDN14 NCAM1 ACSBG1 BCHE PCSK6 NFASC CYP7B1 RAB7B SOD3 ABCC3 CAT CX3CR1 TBX18 MAG CD4 FBXO8 ADIPOR1 S1PR1 KCTD21 WFIKKN2 MCM2
PDE8A NT5DC2 HAPLN1 MED22 GALNT16 PXDC1 LAMC3 NTSR2 HBD HTR4 RND2 SEL1L ITGB1 APOE MTREX CRLF3 PAK4 TMCO1 NCOA4 ALAS2 IL6ST CLDN25 PRODH HPGDS SAT1
PDGFRB MID1IP1 TMEM98 LMTK1 MOB3B CHAF1B FRMPD1 BFSP1 AGL OTUD6B GNG5 KMT5A TMEM184C NAT9 MACF1 SEMA3D AURKA IGF1 IGFBP2 ALOX5 SLC25A18 CENPF RASSF10 SPIRE1 HK3
MYBPC1 C1QTNF1 EMILIN1 ADAMTS1 CLGN SFT2D2 TMEM176B SPARC SH3BGRL2 NMI TTYH1 PLPP3 BMP4 RXRG NRARP LMX1A ZFHX2 LAMP1 RFFL ZIC4 SERINC5 WNT7A SNTA1 HACD2 CTSO
HNRNPA0 ARL2BP SLC44A1 TBC1D2B ATAT1 ACSF2 GADL1 BAZ1A TMEM100 LRATD2 SELENBP1 PIK3R3 MECR FAM181A GNA12 PRKCQ GPATCH2 EDARADD KRCC1 CTNNAL1 SCP2 TJAP1 HIF3A TM7SF3 ADGRA1
TMEM163 SNX3 IGF1R SSPN APBB1IP RCBTB1 ECHDC1 FBLN5 PPP1R16B PLA2G7 TPRG1L ADGRE5 PLD4 CRKL HRK WNK1 DBX2 ASPA NWD1 GSTM1 SLC9A8 PDPN ZNF219 RRAS2 SELENOT
CCDC13 BAMBI CTBP2 TNFRSF11A S100A1 MPDZ PDGFC ABLIM2 STARD13 KIAA1191 GLI3 FLRT1 GAL3ST1 IL10RB SELPLG AKR1B10 DUSP6 TCF4 TRIM67 HTRA1 CA5B PTMS ABHD4 LGALS1 PRIMA1
TNFRSF11B C1QTNF5 CLMN CARHSP1 PKP4 GNG5B CORIN LHFPL2 AGPAT5 LIMS1 PAX6 CDKN1A TOR1AIP2 EPN2 EML1 PRRX1 VAMP3 TSPAN3 NKAIN1 SDC4 PLPP2 INPP5K PHF21B SLC4A4 STAT5B
WFS1 GRIP2 ROR2 YES1 TF FYN RPL35A COL13A1 NTRK2 EMC1 SLC1A3 GNAL BET1 ACBD5 CASR NCF1C DIO3 UNC93B1 TMEM128 PTPRE HMGB3 KCTD5 CNTFR EPS8 EPHX2
PCDHGC3 KIF17 IER3 LPO CDC20 HES1 AGBL2 GJB6 RBBP9 PRR18 CHURC1-FNTB BMP7 GPR17 CA2 KCNN3 SVEP1 TEC WAS FA2H LONRF3 SLC35A5 PABIR2 PROKR2 TBC1D10A MCM3
H3C14 SMPDL3B PEX7 SLC43A3 GPT2 COL5A2 AIF1L ZFP36L2 TP53INP2 TTYH2 SPACDR PTBP1 SPP1 ENTPD2 MSRB2 SCCPDH BACE2 CHCHD3 SPPL2A RNF5 EDNRB PLEKHA1 AGT ICA1 NINJ1
IL17D TMSB10 GAS1 CYTH4 DNAI1 POU3F1 PRRG1 MYLIP IRF1
